syncytial
Homo sapiens, Harmonizome dataset GeneRIF Biological Term Annotations

Set type: biological term
Association: gene-biological term associations from literature-supported statements describing functions of genes
Measurement: association by literature curation

Genes (101):
TNFRSF10D, MAPK14, NGF, CCL2, CCR5, IL15, MAPK1, NFKB1, CCL17, MMP9, NTRK1, SPHK1, SFTPC, TSLP, IL1A, NFKBIA, NOS2, SFTPA1, APP, TLR8, IFI6, MIR221, TGFB1, IFNB1, CASP8,
TLR4, IL4, CCR7, CX3CL1, GZMB, ERN1, IL7R, MAVS, OAS1, ICAM1, TNFSF10, CD55, ADRB2, KLF6, IL10, NFKB2, IFNG, PRKCA, IFIH1, AGER, OPRM1, HMGCR, PRDX4, SOCS1, PRDX1,
MUC1, NUCLEOLIN, RELA, CXCL8, IKBKE, SLC2A3, MMP10, IL17A, IL11, IL18, CCL5, TLR3, TNFRSF10B, MICA, CD59, PDCD1, GZMA, AKT1, VPS4A, OPRD1, SCGB1A1, IL9, MAPKAPK2, ADAM12, VDR,
IL19, IFI27, STAT2, EIF2AK2, RSAD2, HLA-B, OGT, MX1, LY96, ITGAM, IL6, SFTPD, CD14, SP1, RIGI, RNASE2, MCL1, MIRLET7B, PRG2, PRKD1, MIR30B, TNF, CLC, IL4R, EIF2A,
SFTPA2
